Organism: Canis lupus familiaris
Source: Gene Ontology annotations
Aspect: biological process
Evidence codes: IEA electronic annotation

Genes annotated directly (1):
- NOP53 (NOP53 ribosome biogenesis factor): involved in, IEA

Further genes annotated to more specific terms (12):
- NPLOC4 (NPL4 homolog, ubiquitin recognition factor)
- ZCCHC3 (zinc finger CCHC-type containing 3)
- GPATCH3 (G-patch domain containing 3)
- RNF125 (ring finger protein 125)
- USP15 (ubiquitin specific peptidase 15)
- PUM2 (pumilio RNA binding family member 2)
- NLRX1 (NLR family member X1)
- DHX35 (DEAH-box helicase 35)
- UFD1 (ubiquitin recognition factor in ER associated degradation 1)
- DHX58 (DExH-box helicase 58)
- ANKRD17 (ankyrin repeat domain 17)
- SEC14L1 (SEC14 like lipid binding 1)

GO term: regulation of RIG-I signaling pathway
Any process that modulates the frequency, rate or extent of the RIG-I signaling pathway.
Identifier: GO:0039535
Synonyms: regulation of DDX58 signaling pathway; regulation of retinoic acid inducible gene I signaling pathway; regulation of RIG-I signalling pathway
Parent terms: is a regulation of cytoplasmic pattern recognition receptor signaling pathway
Regulates: regulates RIG-I signaling pathway
Child terms with annotated genes: negative regulation of RIG-I signaling pathway (7); positive regulation of RIG-I signaling pathway (6)
